FBXL9P (Homo sapiens): relations recorded in MSigDB transcription factor motif sets

FBXL9P has its expression controlled by ELK1; FOXA1; GABPA; GABPB1; GABPB2; GTF3A; MAZ; SP1; STAT5A; STAT5B; TFAP2A.